Term: lipid metabolism disorder
Species: Homo sapiens
Database: DISEASES (Jensen lab), knowledge channel; confidence from 1 to 5
Description: An inherited metabolic disorder that involves the creation and degradation of lipids.
Identifier: DOID:3146
Synonyms: fatty acid metabolism disorder; lipid metabolism disorders; lipid metabolism, inborn error; lipid metabolism, inborn errors
Parent terms: is a disease of metabolism; is a inherited metabolic disorder
Child terms with annotated genes: Barth syndrome (1); peroxisomal acyl-CoA oxidase deficiency (1); carnitine palmitoyltransferase II deficiency (1); alpha-methylacyl-CoA racemase deficiency (1); medium chain acyl-CoA dehydrogenase deficiency (1); short chain acyl-CoA dehydrogenase deficiency (1); very long chain acyl-CoA dehydrogenase deficiency (1); carnitine palmitoyltransferase I deficiency (1); mitochondrial trifunctional protein deficiency (2); carnitine-acylcarnitine translocase deficiency (1); Refsum disease (2); familial hyperlipidemia (9); hypolipoproteinemia (8); lipoid proteinosis (1); Smith-Lemli-Opitz syndrome (1); steroid inherited metabolic disorder (6); lipomatosis (4); xanthomatosis (1); cerebrotendinous xanthomatosis (1); lipodystrophy (16); Dyslipidemias (16); lipid storage disease (45)

Genes annotated directly (4):
- APOC2 (apolipoprotein C2): confidence 4, UniProtKB-KW
- APOE (apolipoprotein E): confidence 4, UniProtKB-KW
- LDLRAP1 (low density lipoprotein receptor adaptor protein 1): confidence 5, MedlinePlus | confidence 4, UniProtKB-KW
- LPL (lipoprotein lipase): confidence 5, MedlinePlus | confidence 4, UniProtKB-KW

Genes annotated directly: confidence 5, MedlinePlus (24):
CPT2, PEX7, APOB, HADHA, LDLR, CPT1A, PCSK9, SLC25A20, POR, APOA1, PHYH, ACADS, HSD3B7, ACADM, AKR1D1, ACADVL, ANGPTL3, SAR1B, DHCR7, HADHB, LCAT, ABCA1, MTTP, ECM1

Further genes annotated to more specific terms (72):
- ABCG5 (ATP binding cassette subfamily G member 5)
- ABCG8 (ATP binding cassette subfamily G member 8)
- ABHD5 (abhydrolase domain containing 5, lysophosphatidic acid acyltransferase)
- ACOX1 (acyl-CoA oxidase 1)
- ADRA2A (adrenoceptor alpha 2A)
- AGPAT2 (1-acylglycerol-3-phosphate O-acyltransferase 2)
- AKT2 (AKT serine/threonine kinase 2)
- ALDH3A2 (aldehyde dehydrogenase 3 family member A2)
- AMACR (alpha-methylacyl-CoA racemase)
- APOC3 (apolipoprotein C3)
- ARSA (arylsulfatase A)
- ARSB (arylsulfatase B)
- ASAH1 (N-acylsphingosine amidohydrolase 1)
- ATP13A2 (ATPase cation transporting 13A2)
- BSCL2 (BSCL2 lipid droplet biogenesis associated, seipin)
- CAV1 (caveolin 1)
- CAVIN1 (caveolae associated protein 1)
- CIDEC (cell death inducing DFFA like effector c)
- CLCN6 (Cl-/H+ antiporter 6)
- CLN3 (CLN3 lysosomal/endosomal transmembrane protein, battenin)
- CLN5 (CLN5 lysosomal BMP synthase)
- CLN6 (CLN6 transmembrane ER protein)
- CLN8 (CLN8 transmembrane ER and ERGIC protein)
- CTSD (cathepsin D)
- CTSF (cathepsin F)
- CYP27A1 (cytochrome P450 family 27 subfamily A member 1)
- DNAJC21 (DnaJ heat shock protein family (Hsp40) member C21)
- DNAJC5 (DnaJ heat shock protein family (Hsp40) member C5)
- EFL1 (elongation factor like GTPase 1)
- GALC (galactosylceramidase)
- GBA1 (glucosylceramidase beta 1)
- GCKR (glucokinase regulator)
- GLA (galactosidase alpha)
- GLB1 (galactosidase beta 1)
- GM2A (ganglioside GM2 activator)
- GNPTAB (N-acetylglucosamine-1-phosphate transferase subunits alpha and beta)
- GNPTG (N-acetylglucosamine-1-phosphate transferase subunit gamma)
- GRN (granulin precursor)
- HEXA (hexosaminidase subunit alpha)
- HEXB (hexosaminidase subunit beta)
- HSD17B3 (hydroxysteroid 17-beta dehydrogenase 3)
- HSD17B4 (hydroxysteroid 17-beta dehydrogenase 4)
- KCNJ6 (potassium inwardly rectifying channel subfamily J member 6)
- KCTD7 (potassium channel tetramerization domain containing 7)
- LIPA (lipase A, lysosomal acid type)
- LIPE (lipase E, hormone sensitive type)
- LMNA (lamin A/C)
- MBOAT7 (membrane bound acylglycerophosphatidylinositol O-acyltransferase MBOAT7)
- MCOLN1 (mucolipin TRP cation channel 1)
- MFSD8 (major facilitator superfamily domain containing 8)
- MYO5B (myosin VB)
- NEU1 (neuraminidase 1)
- NPC1 (NPC intracellular cholesterol transporter 1)
- NPC2 (NPC intracellular cholesterol transporter 2)
- PCYT1A (phosphate cytidylyltransferase 1A, choline)
- PLIN1 (perilipin 1)
- PNPLA3 (patatin like domain 3, 1-acylglycerol-3-phosphate O-acyltransferase)
- PPARG (peroxisome proliferator activated receptor gamma)
- PPT1 (palmitoyl-protein thioesterase 1)
- PSAP (prosaposin)
- PSMB8 (proteasome 20S subunit beta 8)
- SBDS (SBDS ribosome maturation factor)
- SMPD1 (sphingomyelin phosphodiesterase 1)
- SRP54 (signal recognition particle 54)
- STX3 (syntaxin 3)
- SUMF1 (sulfatase modifying factor 1)
- TAFAZZIN (tafazzin, phospholipid-lysophospholipid transacylase)
- TM6SF2 (transmembrane 6 superfamily member 2)
- TPP1 (tripeptidyl peptidase 1)
- TREM2 (triggering receptor expressed on myeloid cells 2)
- TRIB1 (tribbles pseudokinase 1)
- TYROBP (transmembrane immune signaling adaptor TYROBP)
